Cell type: Transitional B cell, Spleen
Species: Homo sapiens
Database: CellMarker 2.0
Cell Ontology: CL:0000818
Papers: The Splenic Marginal Zone in Children Is Characterized by a Subpopulation of CD27-Negative, Lowly IGHV-Mutated B Cells. Frontiers in immunology 2022 (PMID 35154145)
Tissue: Spleen
Condition: normal

Marker genes (3):
- CD24 (CD24 molecule): experiment (PMID 35154145)
- CD38 (CD38 molecule): experiment (PMID 35154145)
- CD5 (CD5 molecule): experiment (PMID 35154145)
